Organism: Homo sapiens
Source: Probes & Drugs

Targets (9):
- CYP1A2 (cytochrome P450 family 1 subfamily A member 2): biochemical pActivity 4.9
- CYP2C19 (cytochrome P450 family 2 subfamily C member 19): biochemical pActivity 4.6
- CYP2C9 (cytochrome P450 family 2 subfamily C member 9): biochemical pActivity 4.8
- CYP3A4 (cytochrome P450 family 3 subfamily A member 4): biochemical pActivity 5.1
- HPGD (15-hydroxyprostaglandin dehydrogenase): biochemical pActivity 4.85
- MTNR1A (melatonin receptor 1A): antagonist; biochemical pActivity 6.5; cellular pActivity 6.51
- MTNR1B (melatonin receptor 1B): antagonist; biochemical pActivity 7.85; cellular pActivity 7.34
- MTNR1C: biochemical pActivity 5.69
- TSHR (thyroid stimulating hormone receptor): biochemical pActivity 4.4

Compound: LUZINDOLE
